# Broad thumbs

Organism: Homo sapiens
Source: DisGeNET, all sources
Class: Finding

Score 0.1 to 0.3 (67):
ACTL6A ACAN BMP2 BMPR1A CBL COL2A1 CREBBP DVL1 DVL3 MEGF8 EP300 EZH2 BPTF GPC4 FGF9 FGFR1 FGFR3 FGFR2 FLNA FLNB GATA4 GJA5 GJA8 GPC3 GLI3
INPPL1 KCNH1 LIG4 MEIS2 ROR2 PRKD1 PSMD12 PTEN SALL1 SMO TBX5 TRPS1 TWIST1 WNT5A GDF5 USP9X EED NOG TRIP12 RBM8A MED12 SRCAP SATB2 ADNP EXOSC2
SUZ12 RLIM DACT1 OTUD6B RAB23 NSUN2 PACS1 SELENON SMOC1 XYLT1 NSD1 NXN SNIP1 EHMT1 ASXL3 G6PC3 SUMF1

UMLS: C0426891
